abnormal dental follicle morphology
Mus musculus, Mouse Genome Informatics, Mammalian Phenotype annotations of single-gene genotypes

any structural anomaly of the loose ectomesenchyme-derived connective tissue sac that surrounds the enamel organ and the dental papilla of the developing tooth germ before eruption; it is believed that this tissue contains stem cells and lineage-committed progenitor cells or precursor cells for cementoblasts, periodontal ligament (PDL) cells and osteoblasts; dental follicle cells form the PDL by differentiating into PDL fibroblasts that secrete collagen and interact with fibers on the surface of adjacent bone and cementum

Identifier: MP:0030506
Synonyms: abnormal dental sac morphology; abnormal tooth follicle morphology
Parent terms: is a abnormal tooth development

Genes whose perturbation gives this phenotype (1):
- Csf1 (colony stimulating factor 1 (macrophage)): Csf1<tm1.2Sabw>/Csf1<tm1.2Sabw> PMID:21958845
